# 212 min post first-cleavage Ce

Organism: Caenorhabditis elegans
Source: WormBase development annotations

The time period encompassing the 212nd minute post first cleavage at 20 Centigrade with respect to Sulston's lineage tree.

Genes expressed at this stage: WBPaper00040986 (109):
rad-54.L2 nhr-57 lin-1 lir-2 madf-10 die-1 fkh-4 hlh-26 unc-130 nhr-49 pal-1 tps-2 mir-57 skr-8 isw-1 tbx-9 pgp-2 dpl-1 attf-4 F21D5.9 pes-1 attf-2 nhr-171 swsn-7 dpy-31
his-72 F16B12.6 nhr-25 sma-9 lin-26 mel-28 eef-1A.1 zip-9 eor-1 C25D7.10 pax-3 aptf-4 pha-4 tbx-35 sdz-38 egl-27 pbrm-1 nhr-67 mnm-2 tbx-38 nhr-68 nhr-69 ceh-27 nhr-79 sdz-28
hlh-16 zip-8 tbx-37 nhr-23 elt-6 hlh-3 tbx-11 ceh-36 gadr-1 elt-2 hnd-1 sup-37 cwn-1 dhhc-10 mep-1 mab-5 lin-39 ttx-3 pgp-3 tlp-1 ceh-43 ceh-6 cnd-1 lgmn-1 nhr-2
nob-1 T22C8.3 moe-3 dsl-1 nfyb-1 irx-1 lin-13 lin-11 vab-7 R144.3 lsy-27 saeg-2 hmg-1.2 ref-2 ref-1 glp-1 ceh-16 ceh-41 alr-1 lin-32 dmd-4 rbm-26 egl-5 pros-1 elt-1
tbx-8 hlh-1 myrf-2 ceh-21 mml-1 cep-1 C50F7.5 cdc-5L B0310.2

Identifier: WBls:0000323
Parent terms: is a occurrent; is a C. elegans life stage occurring during gastrulation; part of gastrulating embryo Ce
